Organism: Mus musculus
Source: Gene Ontology annotations
Aspect: molecular function
Evidence codes: IEA electronic annotation; ISO sequence orthology; ISS sequence or structural similarity

Genes annotated directly (1):
- Prodh2 (proline dehydrogenase (oxidase) 2): enables, ISS; IEA; ISO

Further genes annotated to more specific terms (26):
Mthfd2, Noxred1, Prodh, Pycr2, Aass, Dmgdh, Etfdh, Mthfd1, Aldh1l2, Aldh1l1, Pycr1, Aldh4a1, Crym, Mthfr, Pipox, Aifm1, Mthfd2l, Mthfd1l, Qdpr, Dhfr, Sardh, Smox, Blvrb, Aifm2, Pycr3,
Paox

GO term: oxidoreductase activity, acting on the CH-NH group of donors
Catalysis of an oxidation-reduction (redox) reaction in which a CH-NH group acts as a hydrogen or electron donor and reduces a hydrogen or electron acceptor.
Identifier: GO:0016645
Parent terms: is a oxidoreductase activity
Child terms with annotated genes: oxidoreductase activity, acting on the CH-NH group of donors, NAD or NADP as acceptor (17); oxidoreductase activity, acting on the CH-NH group of donors, oxygen as acceptor (3); oxidoreductase activity, acting on the CH-NH group of donors, quinone or similar compound as acceptor (5); oxidoreductase activity, acting on the CH-NH group of donors, flavin as acceptor (2)
